Gene group: Methionyl aminopeptidases (METAP)
Species: Drosophila melanogaster
Database: FlyBase gene groups
Identifier: FBgg0001532
Parent terms: subgroup of M24 metalloexopeptidases (M24P)

Members (3):
- und (uninitiated)
- CG13630 (uncharacterized protein)
- CG5188 (uncharacterized protein)
